ARNT (Homo sapiens): relations recorded in MSigDB transcription factor motif sets

ARNT controls expression of AATF; ABCA1; ACAP3; ADAMTS19; ADAMTS3; ADISSP; ADSS2; AFF4; AGO2; AGRP; AKAP1; AKAP10; AKAP12; ALDH6A1; ALG1; AMDHD2; AMER1; AMMECR1L; AMPD2; ANAPC13; ANKHD1; ANKHD1-EIF4EBP3; ANKRD12; ANKRD17; AP1S2.
ARNT controls expression of APEX1; ARF6; ARMCX3; ARMCX6; ARMT1; ARPC5; ARRDC3; ATF4; ATF7IP; ATP6V0B; ATP6V1A; ATP6V1C1; ATP6V1H; ATP7A; AVPI1; B3GALT6; B3GNT9; BATF3; BAX; BCL11B; BDNF [PMID 18815592, 19083991, 21368041, 22194569, 24201284, 31585079 and 1 more]; BEND4; BEX1; BEX3; BHLHE41 [PMID 12354771].
ARNT controls expression of BLOC1S1; BMP2K; BMP4; BOK; BRD2; C1orf43; CA14; CACUL1; CAMK2D; CANX; CATSPERD; CBARP; CBX5; CBX6; CCAR1; CCNYL1; CD164; CDK5R1 [PMID 8090221, 8090222, 8846918, 9343422, 9822744, 23172225 and 1 more]; CDKN2C; CELSR3; CEP63; CEP83; CHD4; CHRM1; CIPC.
ARNT controls expression of CLN3; CLTC; CNNM1; CNPPD1; COMMD3; COMMD8; COPS7A; CPEB4; CPT1A; CRY2; CSDE1; CSK; CUL5; CUTA; DCTN4; DDX3X; DENND6A; DERL3; DIP2B; DLX2; DNAAF6; DNAJB9; DNMT3A; DNTTIP2; DSCAM.
ARNT controls expression of DUSP7; DVL2; DYM; EGLN2; EIF3A; EIF4B; EIF4E; EIF4G1; ELAVL3; EME1; EN1; EPB41L4B; EPC1; ESRRA; ETV1; ETV4; FABP3; FAM13B; FBXL19; FEN1; FGF14; FLT3; FLVCR2; FOXD3; FOXF2.
ARNT controls expression of FOXRED2; FXYD6; GAPDH; GATA4; GATA5; GET3; GET4; GGN; GIGYF2; GK; GLA; GLYR1; GMFB; GNAS; GNB2; GNL3; GPM6B; GTF2H1; GYG1; H2AZ1; HAPSTR1; HEXA; HIF1A; HIRA; HMGA1.
ARNT controls expression of HMGN2; HNRNPA1; HNRNPH2; HOXA1; HOXA11; HOXA7; HOXA9; HOXB4; HOXB5; HOXB7; HOXC11; HOXC5; HOXD10; HPS3; HPS5; HRH3; HSPBAP1; HSPD1; ICAM5; IFRD2; IGF2BP1; IGF2BP3; IGF2R; IGSF22; IL15RA.
ARNT controls expression of ILF3; INSM1; IRF9; IRS4; JAG1; JOSD1; JPH1; KAT14; KAT5; KAT6A; KBTBD2; KCNE4; KCNH4; KDM6A; KIAA0586; KLF11; KLHL28; KMT2A; KTN1; LAMP1; LEF1; LNPK; LONP1; LRRC59; LTBR.
ARNT controls expression of LZTS2; MAFF; MANF; MAP2K6; MAP7; MARCHF8; MBNL1; MFSD5; MGME1; MICU1; MLXIP; MMP23A; MMP23B; MNT; MRPL27; MRPL40; MTCH2; MTUS1; MYLIP; NAA30; NAA50; NCL; NDUFA7; NEUROD1; NEUROD2.
ARNT controls expression of NEUROG2; NFATC3; NIT1; NKX2-2; NMNAT2; NOTCH1; NPM1 [PMID 15310764]; NPTN; NPTX1; NR1D1; NR5A1; NRIP3; NSD3; NTN3; NUDC; NUP62CL; OBI1; ODC1; OGDHL; OLFM2; OSGEP; PA2G4; PABPN1; PAICS; PAK2.
ARNT controls expression of PAX6; PBRM1; PCDHA10; PCED1A; PDCD6IP; PDGFB; PDIA2; PER1; PES1; PET117; PHC3; PHF20; PIAS4; PICALM; PKN1; PLCG2; PLEKHA6; POGK; POLR3C; PPAT; PPCS; PPP1R1B; PPP1R3C; PPRC1; PRDM4.
ARNT controls expression of PRELID1; PRKCE; PRKCG; PRPS1; PRPS2; PRRC2C; PSME3; PSME3IP1; PTMA; PTPRF; PURA; QTRT1; RAB24; RAB30; RAB31; RAB3IL1; RABGAP1; RAD9A; RAP1GAP; RBBP4; RBBP6; RCL1; RCOR2; REEP3; RETREG2.
ARNT controls expression of REV1; RFX4; RGL1; RHEBL1; RLF; RMND1; RNF115; RNF128; RNF146; RNF44; RPA1; RPL13A; RPS2; RPS28; RRAGB; RRAGC; RRP15; RSPRY1; RTN4; SAE1; SCRT2; SCYL1; SEC23IP; SERBP1; SGK1.
ARNT controls expression of SHMT1; SHOC1; SIGMAR1; SIRT1; SLC26A10P; SLC35A5; SLC36A1; SLC38A5; SLC38A7; SLC39A11; SLC43A1; SLC49A4; SLCO1C1; SLCO5A1; SMNDC1; SMYD4; SNAP25; SNN; SNTB2; SNX16; SNX2; SNX5; SNX8; SOCS2; SPATA2L.
ARNT controls expression of SPG21; SPINK5; SPNS1; SPPL3; SRFBP1; STEEP1; STMN1; STX6; SYNCRIP; SYNRG; SYT3; SYT6; TAC1; TADA1; TBC1D15; TBC1D5; TCEAL1; TCEAL3; TCERG1; TEF; TESK2; TFAP4; TGFB2; TGIF2; THUMPD2.
ARNT controls expression of TIMM8A; TIMM9; TMEM132E-DT; TMEM258; TMEM59L; TOGARAM1; TOPORS; TRAPPC8; TRIM27; TRIM3; TRIM55; TRMO; TRPM7; TSKU; TSSK3; TTLL11; TUBA4A; TUBA4B; TUG1; TXLNG; U2AF2; UBA1; UBE2B; UBE4B; UBR4.
ARNT controls expression of UBR5; UBXN1; UBXN10; UBXN6; URI1; USP31; UTP18; VARS2; VGF; VLDLR; VPS16; VPS26A; VPS37B; WASHC4; XPO1; YEATS2; ZBTB10; ZBTB40; ZBTB8OS; ZCCHC7; ZFP91; ZFYVE26; ZIC1; ZMYND12; ZNF565.
ARNT controls expression of ZNF593; ZNF711.
ARNT has its expression controlled by CEBPA; CEBPB; HNF1A; LEF1; MAZ; NFIL3; PITX2; REPIN1; RUNX1; TEF; TFAP4; YY1.